GO term: fatty acid elongation, polyunsaturated fatty acid
Species: Macaca mulatta
Database: Gene Ontology annotations
Description: Elongation of a fatty acid chain into which two or more C-C double bonds have been introduced.
Identifier: GO:0034626
Parent terms: is a fatty acid elongation, unsaturated fatty acid
Aspect: biological process
Evidence codes: IBA biological aspect of ancestor; IEA electronic annotation; ISS sequence or structural similarity

Genes annotated directly (6):
- ELOVL4 (ELOVL fatty acid elongase 4): involved in, IEA; IBA; ISS
- ELOVL7 (ELOVL fatty acid elongase 7): involved in, IBA; IEA
- ELOVL6 (ELOVL fatty acid elongase 6): involved in, IBA
- ELOVL3 (ELOVL fatty acid elongase 3): involved in, IBA; IEA
- ELOVL5 (ELOVL fatty acid elongase 5): involved in, IEA; IBA
- ELOVL2 (ELOVL fatty acid elongase 2): involved in, IBA; IEA
